Organism: Bos taurus
Source: Gene Ontology annotations
Aspect: molecular function
Evidence codes: IBA biological aspect of ancestor; IEA electronic annotation

Genes annotated directly (6):
- CUL2 (cullin 2): enables, IEA
- CUL3 (cullin 3): enables, IEA
- CUL4A (cullin 4A): enables, IBA; IEA
- CUL4B (cullin 4B): contributes to, IEA
- CUL7 (cullin 7): enables, IBA; IEA
- CUL9 (cullin 9): enables, IBA

GO term: ubiquitin ligase complex scaffold activity
The binding activity of a molecule that brings together an ubiquitin ligase and an ubiquitin ligase-substrate adaptor, permitting those molecules to function in a coordinated way.
Identifier: GO:0160072
Parent terms: is a protein complex scaffold activity
